multicellular organismal-level iron ion homeostasis
Danio rerio, Gene Ontology annotations

A chemical homeostatic process involved in the maintenance of a steady state level of iron within extracellular body fluids, such as blood, xylem or phloem, of a multicellular organism. This is distinct from maintenance of cellular homeostasis, which occurs within a cell.

Identifier: GO:0060586
Synonyms: multicellular organismal iron ion homeostasis
Parent terms: is a monoatomic cation homeostasis; is a inorganic ion homeostasis; is a multicellular organismal-level chemical homeostasis
Aspect: biological process
Evidence codes: IBA biological aspect of ancestor; IMP mutant phenotype; ISS sequence or structural similarity

Genes annotated directly (3):
- cybrd1 (cytochrome b reductase 1): involved in, ISS
- glrx3 (glutaredoxin 3): acts upstream of or within, IMP PMID:23615448
- hamp (hepcidin antimicrobial peptide): acts upstream of or within, IMP PMID:27233600 | involved in, IBA
